Gene set: infiltrative
Species: Homo sapiens
Database: Harmonizome dataset GeneRIF Biological Term Annotations
Set type: biological term
Association: gene-biological term associations from literature-supported statements describing functions of genes
Measurement: association by literature curation

Genes (28):
- MKI67 (marker of proliferation Ki-67)
- BRAF (B-Raf proto-oncogene, serine/threonine kinase)
- ASPH (aspartate beta-hydroxylase)
- CRYAA (crystallin alpha A)
- CDKN2A (cyclin dependent kinase inhibitor 2A)
- MIIP (migration and invasion inhibitory protein)
- ERBB2 (erb-b2 receptor tyrosine kinase 2)
- NGFR (nerve growth factor receptor)
- HSP90AA1 (heat shock protein 90 alpha family class A member 1)
- FGFR4 (fibroblast growth factor receptor 4)
- NFIC (nuclear factor I C)
- IL18 (interleukin 18)
- IDH2 (isocitrate dehydrogenase (NADP(+)) 2)
- EGFR (epidermal growth factor receptor)
- WNT5A (Wnt family member 5A)
- IL12A (interleukin 12A)
- SGCA (sarcoglycan alpha)
- LAMC2 (laminin subunit gamma 2)
- CGB5 (chorionic gonadotropin subunit beta 5)
- SLC37A4 (solute carrier family 37 member 4)
- MMP11 (matrix metallopeptidase 11)
- CD44 (CD44 molecule (IN blood group))
- MMP14 (matrix metallopeptidase 14)
- CTNNB1 (catenin beta 1)
- AQP4 (aquaporin 4)
- F2RL1 (F2R like trypsin receptor 1)
- NDRG1 (N-myc downstream regulated 1)
- EPAS1 (endothelial PAS domain protein 1)
